Organism: Danio rerio
Source: FishEnrichr library Anatomy GeneRIF Predicted zscore
Set type: genes predicted for the term from their co-expression with genes already linked to it

Genes (57):
alcama arxa ascl1a ascl1b bhlhe22 calb2b cdh2 cdon cemip2 col4a5 col4a6 crabp2a cyp26c1 dbx1b dla dld dmbx1a fgfr2 gbx2 gli2a greb1 gsx1 her12 her8a hmx4
hoxd4a irx4a isl2a mdka meis1b meox1 neurog1 notch3 nr2e1 nr2f1a olig4 otpb otx2b pax6a pax6b pitx3 pou3f2b prdm12b rpl36 scinla sfrp5 six3b six6b smo stac3
tbx2a tfap2a tmsb4x vsx2 yap1 zbtb16a zeb1b

Set: lens placode
